# PBX1 (PBX homeobox 1) (part 2 of 2)

Organism: Homo sapiens
Source: TFLink, small- and large-scale evidence

Targets, continued:
CYFIP2, FCGR2A, MRPL41, UBXN7, ACTB, POLR1F, ELF3, PATZ1, PI4KA, IFI16, RDM1, CCDC33, IFT38, ZNF318, FGF18, ZNF709, RAB7A, PLPP6, DARS1, CDH15, CREB1, TST, BAHD1, MCOLN1, HSPA5,
NUFIP2, ELOVL6, CREG1, DDIT3, SORT1, SMC3, NGLY1, ATG4C, C4orf36, METTL13, CHST15, ASMTL, PARN, MFAP1, NDUFAF8, CD163L1, ATXN2, OR2T4, S100PBP, AFF1, SYNE1, ZNF737, SYNGR1, CYBC1, LARS2,
ELK1, BAZ1A, SCAF11, AFG2B, LRP1, SLC41A2, SH2D4B, PLEK, RPL37, PPP1R3F, ZNF433, DLGAP5, TMEM63C, SUPT4H1, PALB2, TLR1, MTG2, MAN2A2, LMTK3, ABCC1, MFHAS1, XRN2, CNTRL, DPP9, MPP7,
ACSF2, ERG, RUNX3, ZNF549, PHACTR4, TOP1, CORO7-PAM16, ACTR2, HECW2, HNRNPC, TSEN54, TRIQK, GPR78, CEP83, DDX19B, ELK4, DAB1, COQ7, EXOG, DOCK7, HSCB, GET4, CCDC184, ZSCAN32, GALK1,
ZIC3, EGLN2, KXD1, HIPK1, LAIR2, SLC27A2, ARAF, VSTM4, HNRNPD, GSG1L2, LINC02694, ZNF654, HEATR1, CCNA2, DDX31, PARS2, SLC4A7, LIMD1, TMCO4, IGKV3-11, PARP11, MYO18A, CAT, ZNF423, EPM2AIP1,
MAFA, RAG1, AFF3, IGHV2-70D, ABCD1, SLC7A8, TRIM32, SMAD2, ETS2, WWC1, TMEM37, TMEM53, UQCRC1, PARVG, ERV3-1, DHODH, KLC1, SURF2, EED, ITPR3, TRIB2, CYBA, DNAJC14, ALG10, PIKFYVE,
RPL21, OSBPL7, PANK2, TBL1XR1, DDIT4, POLR1D, TTBK2, IKBKG, RSPH1, LIN37, PRR5, CACNB4, QTMAN, NOTCH1, ZNF492, PHTF2, CPLX2, SLC12A7, NMRK1, NSMAF, YJU2B, MIEF1, WIZ, MFAP4, CCL3L1,
SEMA3D, HFE, AFF4, DAZAP2, CD19, RAB4B, TMEM64, CASS4, GCSAM, MRPL9, RARA, CTDSPL, FIBCD1, ANGPTL2, SP3, PDCD10, SLC25A45, UTRN, ANKS1B, PAN2, POLG, SNX12, TRIM22, SIK3, GALM,
MRPL18, LGALS12, UHRF2, SLFN13, DAZAP1, ZNF487, PITX2, NCAPD3, ANKRD17, SETD3, TRIM52, CD38, BCL2, C21orf58, NFASC, TRABD, KCNN3, WNT3, TM2D1, NT5DC4, PRRC2B, ACOX1, SPC25, MIDN, VPS45,
CRNKL1, COPS2, VWCE, KRABD2, SLC39A14, E2F7, MFSD6, HLA-DPA1, STPG1, MS4A4A, MDM4, ARMH4, MEMO1, PTP4A2, ZNF148, TRAJ10, COP1, MXD1, INTS14, TMEM59, WDR45, ENO1, PPP1R10, FNBP4, SYCE1L,
CPSF3, BICRAL, EIPR1, EEA1, STARD7, ARPP21, PYM1, PRR29, NSMF, KRABD4, LST1, SMAP2, GRB2, ZBTB49, NDUFA12, GNAQ, EMC7, RPL38, MSRA, PIGB, ELMO2, SWSAP1, PURA, NAA15, TJAP1,
SKAP1, CEP112, CNNM4, C6orf52, SAAL1, PTK2, NT5C2, ZNF862, ZNF114, ZBTB3, KDELR2, UACA, SMAD1, NVL, SGF29, ABTB3, CROT, ETV5, TAF12, RHCE, INO80E, USP38, ZNF813, RAB35, LRRC3B,
ZNF200, TLCD3B, ZMYM2, ZCCHC8, FOXK2, STK40, TGS1, MRPL48, HACD3, IGHM, RPS11, RPLP0, DENND2A, PA2G4, SERP1, GNA15, CHCHD7, WDR37, VIRMA, UQCR11, RBM23, ZSCAN30, GHRL, WFS1, HNRNPLL,
MS4A14, IL12RB1, VIM, PTPN1, NUDT5, DPF1, ASB2, LCORL, OTUD5, CHAF1A, RARS2, ZNF43, TOP2A, KDM6A, AEBP1, CHD4, NUDT7, PPP1R2, EFHC2, USP49, SAMD3, MAP3K11, AKTIP, ZNF701, LDAF1,
ZNF41, TLN1, MICAL2, UBA6, FAM120AOS, ANKRA2, DDA1, TESMIN, HEY2, ADORA2A, ZNF418, DOK2, APOL6, SNU13, SUGP2, TNIP1, CREM, MAP4, DEK, IL1R2, AQR, EVL, CDCA2, HIF1A, PIK3AP1,
SLC60A2, UBXN2B, CAMTA2, LGI4, SEMA5B, SIRT1, GPR62, PTBP1, KCNK17, TBC1D7, ROCK2, TUFM, PLCL1, LILRA4, CD81, ITIH4, ARRB1, PELI3, AARSD1, TIMM29, CHAC1, SPTBN4, CREB3, MOGS, PDIK1L,
CENPN, PLEC, CEMP1, BCL6B, DROSHA, NUP42, THNSL1, ANKRD27, ADCY5, GRID2IP, RPL26L1, GPR68, ZNF417, MEF2B, CLIC4, SLC15A4, CENPF, GSN, SDE2, FBXO38, PCBP2, SLFNL1, CCNL1, COL16A1, SLAMF1,
CCDC88B, POU2AF1, EPHA4, TRIM34, AP2B1, KDM4A, SH3BP2, ING1, PHLDA1, MVB12A, DGCR2, SLC22A16, MYL11, SGK1, DNAJC25, ATG16L2, UBXN6, ACER3, NEK4, SIGLEC6, PDE2A, ARRDC3, SMNDC1, LCMT1, MAP1A,
FCMR, ALG10B, BPGM, URM1, SGMS1, FOSL1, FUT4, CREB3L2, RAB5C, ABI1, KASH5, RTCA, MPPE1, EXOSC6, BTBD10, CHD7, SLC39A1, ALKBH8, DNAJC4, RBBP4, SPNS1, BCAP31, LAPTM5, ZNF747, FCGRT,
ZNF410, MSH6, NFU1, ATP6V0E2, PLA2G4B, IGKV3-20, KHDC4, DAP, METTL25, PTK2B, SRF, EGR1, ABHD8, GGCT, HGD, VDAC1, SPTBN2, PRKRIP1, TMEM218, VIPR2, RAB14, PNRC2, TMC6, SNX14, AKNAD1,
STK32B, MIGA2, ZNF77, KIF1B, VPS53, CDC25A, ARHGAP42, CIMIP4, ADAP1, SLC30A5, NAT10, EXOC5, KIAA1586, POLR3H, ZNF219, NSMCE1, NAGK, EXOSC4, BUB1B, HSD11B1, SFR1, ZNF705EP, CAPG, PSME2, PBDC1,
VPS4B, TMEM65, ADCK5, NABP2, STARD10, NAA16, OXGR1, CAAP1, NUP214, CNOT7, HK1, PSMA4, ATP9B, BRIP1, FICD, PCNX4, COX14, BAHCC1, RPAP3, WDR55, DCAF15, ZNF829, SH3BGR, HMOX2, LY9,
DNAJB5, CTIF, DNM2, NRP2, AGPAT3, BPI, FYN, UBR5, SYT8, ZNF696, POLQ, GTF2F2, UBXN10, ADAD2, ADGRG5, CDK19, SYT1, TSPAN15, CDK13, ENOPH1, CEP152, AIG1, ZNF552, CYRIB, RADIL,
PAN3, NCF4, AMZ2, NDUFA6, MBNL3, ZNRD2, RELCH, DDN, GMEB1, STAP1, PKM, ZNF274, BTBD19, SHKBP1, SIK2, NRM, PAK1IP1, CCND3, TM9SF1, CHPF2, ARHGEF37, PVRIG, RPL27A, EIF2S2, WNK1,
CAPS2, SETDB1, RHOF, SLFN12, PAQR7, ZRANB3, ARNT2, STT3A, SPTBN5, SLC51A, TNNI2, PACS2, PIGS, HEBP2, TTC9C, GPR137C, SLMAP, ERLIN1, FER, EHBP1L1, ZPBP, KIAA1143, GFOD1, MEF2C, TTC17,
IFRD2, LMO4, RGS12, RRAS, CLEC4D, LAMC1, RPS17, PCYT1A, ELP3, TMEM255B, METTL8, CLSTN3, MRPS16, FGD6, IFT140, SERTAD2, MPHOSPH8, SPTLC2, CD96, DCP1A, CTDSPL2, PCSK6, NDE1, C15orf61, CENPQ,
DNAJC11, COQ10A, CALCOCO1, FBXL20, EOGT, SPINK2, ABHD12, ZNF585A, RNF31, SLC25A30, RNF213, PLEKHH2, TMPRSS3, CD93, RTTN, OAZ3, RHBDF2, TP53BP1, MPZL1, TCHP, IFITM10, ARHGEF3, DDX41, C1orf53, TRIM69,
YBEY, GPLD1, ANKMY1, PRCC, SAMD4A, RAB11B, RPL17, C3AR1, PACSIN2, ATP8B3, SIRT2, PPP2R5A, FADD, ANKRD11, VSIG10, DGKZ, CFLAR, DOP1A, BNIP1, PABPN1, TROAP, NDUFA9, AKT2, ODC1, M1AP,
IGSF9, RNF126, ITGA5, BIN3, TM2D3, CHEK2, DLG4, LATS2, EEF1AKMT3, PAFAH2, ATP5F1B, CLTC, OGFOD1, ELK3, TTLL3, AKNA, CD248, MYPOP, MAP2K2, MAD1L1, SP110, HYCC1, AMOT, TMEM167A, SLC12A6,
EIF4EBP2, SERGEF, BRICD5, SUGCT, CIROZ, SPATA7, ITGB7, MAPK14, CCDC28B, ADAM15, CHRNA6, BLOC1S1, MDP1, FAM13A, HGH1, CRACDL, TRAF2, UPRT, MAP4K4, RPL35, ZSWIM5, SLC26A11, TMEM161A, MRPS23, WNK2,
ALCAM, TMEM41A, ILDR2, UQCRH, PURB, NEMP2, ZNF768, EP400, FASTKD1, NDST1, TNFRSF11B, PARP1, TBCD, ZNF90, PRMT7, INTS4, COQ8B, BRWD3, SUPT5H, DDR1, TRIB3, SSR1, IFIH1, ARID1B, USP39,
WDR13, TRAPPC11, SNAPC1, IL18RAP, ITGB1BP1, SRP9, CNPY1, IGF2BP3, PDCD7, NPPA, FBXO15, ZNF284, ZFP30, ZNF280C, LAMTOR4, ERC1, COPS8, TNXB, TAF10, HNRNPU, TRAF3IP3, ICE2, DNAAF3, SAMM50, MAP1LC3B,
TGFB1I1, MX1, LENG1, HDGFL2, GBF1, FLAD1, SETD5, CD34, FAM234B, ARID4A, FAM174B, NOL8, MRTO4, ABLIM1, MAGEH1, UHMK1, IRGM, SRSF10, DPF3, RPL36A-HNRNPH2, BEND4, BBS12, FLT3, ZNF622, PARP15,
GDI2, ARL11, FAHD1, BNIP3L, IL1B, RHOC, KLHL23, BZW1, NUP62, C15orf62, IGLV3-10, ZNF543, TRAPPC4, CANX, ZNF408, STX16-NPEPL1, INPP5D, EIF4G3, ZMYM3, SPIN2B, DHRS7, ERCC5, SMARCD2, CCDC183, TCF4,
SLC38A9, ACTR8, RBMS1, HERPUD1, CST11, TMEM164, DNAJC5B, PIK3R5, MSH5, FOSB, DCAF12, FAM156A, TCEANC2, KIAA0586, TRBV6-5, P2RX1, DNAJC27, USP14, MSANTD2, ICAM3, TRPM2, THOC5, VILL, COX20, HYI,
ICAM2, ZNF490, IER3, LMBR1L, TMEM209, SCYL2, MIX23, CARS2, SPAG9, PSMB6, CWC25, CIMIP6, ZBTB11, CSNK1A1, NDRG1, SPTBN1, DOCK6, FAAP20, OGG1, LEPR, PIM2, ST3GAL5, POLR2K, ZNF823, VMA22,
PXN, SLC38A5, SRRM1, PCGF2, KANSL2, GJA3, ZNF154, STAMBP, TTC21B, TGIF2, UBALD2, PMF1, C5AR1, PDPN, ERMP1, FAF1, TBX6, JMJD6, EPS8L1, XRCC3, APOBEC3F, TRAFD1, EIF4A3, IARS1, CRHR1,
ABCD3, NME2, TRGV5, CEP164, SLC12A4, PBRM1, MYOF, OTUD6B, DHRS4, SSBP3, DAPL1, MYH14, AKAP7, ZNF260, IMP4, MILR1, GPSM2, RTN4RL1, DGAT2L6, PRRT4, PPP1R15A, LMO2, ATL2, METTL9, ITGAL,
SCAI, TPM3, SNX20, ZNF761, HBS1L, RHOH, UNC13D, SNAP23, TCEA2, EIF4A2, P4HA2, CNOT10, SEC31A, MTHFR, TBC1D1, ARHGEF39, RGS5, PLK3, ATP11A, WBP1L, TFAM, TAP2, HCST, CEP170, SPRY2,
TRBV6-8, ACTL6A, TNFRSF17, RLIM, STIL, SNRK, ABCA9, RUVBL1, FSIP1, OXR1, TRMU, VPS13B, HLA-DMA, GPR132, POLM, CD300LB, LILRA2, FLYWCH1, MICAL3, CTSB, SPTB, UBB, CTSG, USB1, TPD52L2,
PIP4K2B, SLC39A6, PDAP1, ATF7, SKP2, NQO1, RAB11FIP5, FDPS, SYNPO2L, MLIP, SLC12A2, DUSP22, TFAP4, DENND5A, DNAJC3, GRAMD4, TUBGCP3, C1QTNF6, ZNF317, ENKD1, ZNF587, THOP1, TMEM268, SRP14, DR1,
MTAP, ZDHHC17, TNNI3, RAPGEF6, NUP188, RAC3, PARD3, FAM228B, CCDC24, MYBBP1A, SUCO, STS, POU2F2, CLK2, TMEM205, KLF6, KCNK3, CBFB, SLC35F2, KAT2B, PCDHGC3, ZNF791, GIGYF1, HES1, PDSS2,
FOCAD, SERPINF1, IGHV3-7, JAG1, RPL36A, DDB2, POFUT2, FXR2, EMP3, PLA2G15, YARS1, PCK2, TRGV1, SNX16, TMEM50A, NOL4L, SEPHS1, TACC2, ECH1, CMC2, ISCU, KLHL6, CNP, CDHR3, CAMK2B,
DYNC2I2, RAC2, ORMDL1, KRT73, RPL41, SLC27A5, TPCN1, LILRB1, TSSC4, MRPL37, MSS51, EIF4E1B, RANBP2, ZNF776, HSPBP1, FBXO34, GPR176, NOX3, XRRA1, UBAP1, PSD3, KNDC1, LNX2, ITK, CEP128,
CTTNBP2NL, DSE, COMMD1, E4F1, HELB, C17orf67, ACVR1, FASTKD4, PPP6C, HERC4, BIN2, LRP10, P3H1, RIGI, ABHD16A, PRUNE1, CATSPERQ, UBE2W, RFX5, MED21, TTC12, SLC44A1, CBX8, RND1, DNTTIP2,
FAM227B, SSX3, WAPL, BEX3, TNNT2, ASF1B, ERCC1, TBL3, C2orf72, PPP3CA, ANXA11, SOX7, SPON2, NUP155, EZR, KCNA2, SDC1, TRIP4, NECAB2, ZWINT, TCAF2C, OPN3, KLF11, SMPD2, ST7L,
NKTR, PAX9, NLRP2, ANO1, USP30, ST6GALNAC6, MAPKAPK2, JPT2, CHLSN, DLGAP2, RAB21, CRYL1, PXYLP1, SDHAF4, ARHGAP26, FADS3, PSMA1, CYGB, ADRB1, ENY2, SSBP1, ACTN1, TOR2A, ANK2, PIGO,
TBC1D10C, RNF14, SPEG, GOLGA7, RABEP2, ZSWIM3, CARD8, PTGER2, HELZ2, OMA1, SLC38A1, CEP41, YTHDF1, LIN54, PLK1, ERC2, RBM8A, DDX49, PPARGC1A, EP400P1, HERC3, KIF1A, LCA5L, SRSF11, GALNT18,
CDK16, ISCA1, CHIC2, TXNL4A, ATP6V0A2, REC8, GLI1, PSMB9, H3-3A, PKP1, CNEP1R1, PHKB, CIMAP3, TBC1D17, FADS1, AGO2, ROCK1, PHF8, ECE1, CEP76, ALLC, TRMT2A, SH3BP4, PTPN6, NFYC,
HMGA1, CCDC138, INSIG2, NFKBIA, PACS1, SNRPC, PLCG1, CACNA1D, BRSK2, HS3ST3A1, AKR1B1, ADGRA2, SMG6, DDX18, PHF11, GNAI3, ATP5IF1, GSDME, TENT5B, TBC1D12, CD5, VMAC, STAT3, KIFC1, SLC35H1,
SEC22B, TSPO, RPP14, PCMT1, PPP1R9B, WBP11, RPL3, MS4A7, DOCK9, SRGAP3, HDGFL3, ZNF24, CENPC, PLA2G4D, UPP2, ELOVL1, KIF12, IFNA2, FOXO3, PLEKHG2, COPS7B, IRX2-DT, FCN1, NUMA1, GSK3B,
LGR6, FGF9, SP2, RNASEH1, EPB41, PRPF8, RIN2, STK11IP, PDHB, IL4I1, OSCP1, TNS1, TLE6, BRPF1, HDAC9, FUT8, CIRBP, MAP3K13, NKD1, TOMM40L, MTHFD1, LPAR5, EIF2AK3, OPRL1, IFT27,
FIZ1, LNPEP, CYLD, FAM216A, NAE1, LMO7, ARRDC4, PGBD5, IGLJ5, IGLV7-43, USP6NL, CAPZA1, ADAMTS6, EIF3F, GFI1, DPH5, GPT2, PALLD, HCK, RHBDF1, CPT2, PRPF19, FAM76B, NCS1, RALB,
MEA1, NUBPL, UBE2E1, CCP110, RAI14, DIAPH3, TIMP1, PRR5L, TLE1, KLF16, CCDC146, EEF1G, DOC2A, MIB1, ALAD, WDFY4, DBN1, HAVCR2, CES5A, KAT6B, LETMD1, GBA1, CORO2A, BCL11A, SHARPIN,
SH2B1, ZNF180, LDHB, YWHAZ, COG4, ZNF555, SNW1, SLC35E1, NFKB2, TSPAN32, SEC61B, MPZ, ZNF721, UNC50, RHEX, DIAPH1, PTCH1, BIRC3, TRMT44, S100A10, FAIM, GNG5, METTL15, EIF2AK1, LTN1,
RASD1, STX7, KIN, FLYWCH2, ABCA5, AMER1, NPM2, LDB1, SNCB, SF3B1, ZNF831, ST3GAL1, DNAH17, ATXN10, IGLV3-27, MED25, NEU4, NATD1, ZNF14, C2orf92, ALPK1, HNRNPR, WHAMM, RBM5, TECR,
CFAP20, FRAT1, ABHD4, PDXDC1, ZNF708, PCOLCE, PICK1, STARD4, STX5, WDFY1, ACYP1, AOX1, POLR3G, NUDT18, RPL13A, GAK, ATP7A, YPEL2, RAB3A, TADA2B, LHFPL2, COPA, MAN1A2, DBF4B, CMKLR2,
ZNF678, ARMC9, KCNH2, MAP3K10, ZNF184, C9orf78, PRDM1, FBXL17, KDM1B, AARS1, HDHD5, DACT1, EIF5A, MTTP, ZNF101, AGPAT1, EIF3K, RIF1, CASKIN2, CD164, IGHV3-23, TMEM87A, SYCE2, CPPED1, CRK,
MGAT3, XRCC6, ZC3H3, TRIP10, ARIH2, ZBED4, TIMM10, ZNF44, SELL, CRIPT, EIF2S1, ALKBH7, THAP1, GKAP1, RGMA, CATSPERD, SCFD1, MLF2, ZNF3, RNF175, ARPC5, BHLHE40, UGP2, AP2A1, CCDC97,
MBD1, EMC8, GLYCTK, SH3YL1, CUL4A, TMEM70, WRNIP1, SAR1B, RBMX, OTUB2, IL17RE, EIF1, CENPU, RTRAF, CCDC28A-AS1, VWF, DYSF, COX5A, RHOA, ATP6AP1, DYM, RENBP, COQ10B, TCTN1, MLH1,
TIMM17B, TOMM6, NR3C2, GRAMD1A, ZNF572, DIDO1, ATP13A1, MARF1, ZCCHC9, MRPL28, STK39, HJURP, DHRS7B, ZNF589, RRAGC, CCDC12, RANGRF, RALGAPA1, PPM1K, TRIM13, CFDP1, ROM1, C8orf44, CLNS1A, ZC3HC1,
CMPK2, CHPF, HAPSTR1, CCM2, KYAT3, GRHPR, SLC25A25, ADGRA1, TMEM14C, SLC25A46, RAB5A, TTLL10, SNX10, POT1, CTNNA2, EIF4A1, NXT1, HMGN3, MALSU1, TRAPPC12, STX16, LMNA, MGLL, APOBR, POLD4,
APBB1IP, RMC1, SPRYD3, DNMT1, KLHL14, DCTN4, MED15, BRCA1, NLRP1, TMBIM1, MPIG6B, PFKFB4, BBS10, KCNJ16, DIAPH2, F13A1, PGAP2, MRPS35, FNDC3A, MORC3, TAPBPL, GCLC, KDM5A, OSBP, NCEH1,
CCDC171, ARHGEF12, RALGDS, SDC2, NUP98, DYNLT2, PTAFR, SLC37A3, RWDD2A, F8, SECISBP2, TEDC2, TBC1D14, KIF19, AP3S1, SLC7A6, ETS1, PCYOX1L, PIP5K1A, IBTK, PPAN, MEAK7, PATL2, CRYZL1, KRCC1,
PRR5-ARHGAP8, TK1, KCTD15, CRIP3, SEPTIN8, CBX3, PLEKHH3, NUFIP1, RCN2, HINFP, ZNF821, FGF17, HGS, TTC7A, HSPA13, TMEM184B, KDSR, ZFP91, SELENOO, ZKSCAN5, KIAA1958, MKKS, PLAU, CCDC59, ZNF627,
ZBED11, HAUS3, ESPNL, BRME1, HIBCH, TUBGCP6, BORCS7, SPRED2, SMARCA2, PCNT, EDF1, VPS11, EPDR1, ARHGEF40, SLC75A1, ZNF85, PPM1J, XIAP, KIF14, AAK1, SETD2, KANK1, RBPJ, CISD2, CCL17,
RFESD, COPG2, PPM1B, ELF1, SNX5, DNMT3B, DYRK1B, C12orf42, CBLB, POLE3, TLK1, PSMB8, ZNF432, MYO1A, DRC9, IGKV2D-30, RNF185, CCAR2, RBM43, TFIP11, ANKRD44, HCFC2, LONRF3, SNAPC2, UPF2,
CLMB, TMA7, GPATCH8, POLD1, SVIL, ARK2N, SPAG7, CXCR3, EMP1, TMEM35B, GSTZ1, ENTPD7, H2AX, RHBDD1, DISC1, MAPK10, UMODL1, BLOC1S4, RRAGB, MED30, KDM4B, CTCF, CDCA4, NINJ2, CELF1,
SF1, TBCC, LONP2, ZNF740, SMIM29, GAS7, NGFR, CD72, PELP1, MOSPD2, SPSB3, NAA30, GPALPP1, IRF4, SIX5, YPEL4, RAB37, GABPB2, ZNF382, FPR2, MAPRE2, TLR9, RAB40C, BTBD3, ZBTB25,
GCHFR, ACAA1, TRNP1, HIP1, FAM120B, MAD2L1BP, EMG1, ZBTB45, NMD3, BBX, RIN1, C12orf76, ESR2, SLC22A23, MIEF2, FOXJ1, GBGT1, INCENP, ZNF493, CACNB1, CDC26, IGBP1, ENSA, ARHGAP19, ZNF568,
PIGF, ADCY6, MCPH1, SCAMP2, ETV6, GRAMD2B, QPCT, XPR1, RGS3, WBP1, GIT2, MORN3, SELENOK, PDCL, TTC21A, NSUN6, C18orf32, STK16, TNF, SLC25A23, ATAD5, NISCH, DBNL, BCL10, DPM2,
MTRFR, PEF1, NBEAL2, DENND4A, ADRM1, CACHD1, NDUFV1, CDR2, DIS3, VPREB3, ZNF570, PDE4C, CCT3, MEX3A, CD6, NFKBID, MANF, DDX46, ZNF253, HMG20A, GLRA3, NSL1, CACNA1H, CALML4, NEMP1,
CCDC51, PRMT2, HLX, MYO5B, IKZF4, C5orf22, BFAR, PLXND1, WDR5B, WDR25, SLC25A35, SNTB2, ADARB2, HERC1, CYB561D2, BABAM2, CHD2, CDS2, GANC, ZNF845, MGRN1, IRF2BP2, CMTM7, NAXE, RNGTT,
INPP5B, DDX11, C9, IGLV7-46, CLIP2, MIA3, DIS3L, SMCO2, IGLV1-40, CD300LF, RAD50, SAP30L, NUDT21, TBP, GPSM1, PPP1R3E, SKIC8, CD2AP, TPRG1L, DGKE, CGN, RAD21, RASGRP1, PCED1B, ERCC2,
IGKV2D-28, USP5, MEF2A, UBXN1, CDCA3, MAG, FCRL5, SEPTIN1, A1BG, SREBF2, SLC35B1, ACSL1, FNDC5, SIN3A, METAP2, TMEM156, GALNT8, CEACAM7, METTL2B, IL10, C8orf74, JOSD2, GIPR, OSGEP, ARHGAP11B,
PNOC, GGA1, SERPINE1, EXD1, ZDHHC20, HACL1, ZFP91-CNTF, RNF44, ARSK, ARL6IP6, HRAS, ANKRD46, ASIC4, RIMS2, DCUN1D5, ACAP1, PROKR1, PIGZ, TCERG1, KCTD1, LRRC8A, MON1A, MFN2, CDC14B, PARVA,
APBA1, BUD23, AMPD3, POLR2M, ANKRD13B, EDRF1, SCAP, CNOT6L, WASF2, ZNF726, ANTXRL, ST6GALNAC2, BROX, ATG9A, S100A2, IL17C, ST6GALNAC3, SLC7A11, IFT52, NCK1, CCNQ, TCTA, TARS1, HNRNPUL1, TRIM4,
SYNJ1, TMEM50B, DZANK1, TRAPPC2, MAVS, POLR2L, MCM3, KDM3A, TMED7, BAG6, ATPAF2, NCKAP5, PES1, ADAM29, SLC38A10, PIK3CD, SYAP1, LAMB3, UCHL3, KCNA6, MSX1, DCK, ST8SIA4, ARHGEF11, FAM182B,
NFAT5, BGLAP, ATP2A3, SPRYD4, RIPOR1, SEMA6D, MACC1, KDM4C, IVD, ABHD2, TMEM132A, ATP23, S100A16, PLXNC1, KANSL1, IGLV3-9, DTWD1, COL27A1, TBC1D24, TLCD1, BAALC, UBC, HIBADH, NEIL2, DNAI1,
RNF138, ODAD3, FAM86C1P, BORCS7-ASMT, SOCS4, DLG5, SFPQ, CMTM2, CRISPLD2, PAF1, CCDC13, ALKBH5, LRCH4, MTMR10, NDUFAF4, TMPRSS15, MICALL1, AP1B1, FAM9B, EZH1, RASSF1, MYL12A, LYPLAL1, TSPAN4, WDR26,
HBEGF, UGGT1, RNPEP, DCUN1D1, TSPAN14, RCBTB2, LRRC41, SLC22A11, TNFAIP2, TPRA1, NEU3, ACTR1B, STAG3, PRC1, LRTM1, TUT7, NGDN, VCPIP1, SELENOH, SCARB1, PPP1R14A, FPR3, COX6A1, HECTD2, TATDN3,
SNAI1, AKAP8, PDIA4, CCNG1, GORASP1, ZNF668, GTPBP3, CCT6A, MYEOV, SLC7A1, DBH, OSBPL3, PPP4R3B, C22orf39, ZNF670-ZNF695, PTCD2, NFATC2IP, CREB3L1, POLA2, ZNF517, ESPL1, FFAR1, AVL9, SIT1, THAP12,
IGLV4-3, SPIN4, IL1R1, LINC02898, IDH1, MAP4K2, PPP1R12A, TSKU, CD55, DPF2, WDR81, SWAP70, NUP133, RPS6KA5, KCNJ5-AS1, SHBG, TMEM135, POLH, USP41P, SLC9A7, CPEB2, PADI2, JADE2, IL12A, TRIM9,
ZNF329, SMIM15, TMEM60, GNAZ, LY96, TECPR1, EIF2B2, VANGL1, DCAF7, FKBP5, ATP5PF, FAM111A, CTSA, VAV1, RPS9, IFIT3, PCBD2, FGD2, SECISBP2L, CTNS, VPS4A, ATP10A, EIF4ENIF1, ZDHHC24, KLHDC4,
DIABLO, LSM5, TSPAN33, UBA7, WDHD1, CEP72, GOLGA1, THAP4, LTK, SDC3, PRPF4, COA5, CAMKK1, SIDT2, DMWD, MUC19, PHF20, NECAP1, ATXN7, RDH11, MED23, TRA2B, MYO5C, STAT5A, WDR82,
CBFA2T2, STK24, SPTAN1, UBE2B, RNF43, MAP2K3, ASB1, C2orf15, MYL6B, SIPA1, PRKAR1A, DGKA, CNNM2, DNAJC17, PRXL2B, ZNF69, EHD3, BAIAP3, PEX3, PSMC1, GNPNAT1, YBX1, PLSCR2, SNRPA1, NDUFAB1,
SRFBP1, GVQW3, ZNF136, MTUS1, SLC25A19, NCSTN, ALDH5A1, ACER2, RSPH3, FKBP8, MAP3K3, LILRA1, TM2D2, CSNK1G3, ME2, TASL, SPCS2, DIPK2A, POU6F2, MFSD12, ODAD4, PSMA6, NFYB, PLEKHG1, SLC2A11,
C2CD2, CXCR4, BCR, GPANK1, CABLES1, KBTBD3, E2F5, NCMAP, GATC, CCL3, EBNA1BP2, GLP2R, RABEPK, TAF7, LARP1B, MYLIP, HEXB, NADK, SPHK2, TTC16, TAB2, ZMYM5, FEM1C, HCRTR1, RPRD1A,
ATP2B4, APOLD1, CRLF3, COPB2, PHLDB3, MRPS27, STK11, ARL4C, TYMS, MCM5, OXA1L, UPP1, ZNF816, PXT1, MUL1, DIS3L2, SIRT4, GSTO1, GABPA, SPG21, SPI1, LRRC70, TBC1D16, ANXA8L1, ZNF669,
RGS19, C1orf54, SYS1, PIGN, CORO1C, PHC2, TTLL11, VPS16, PUM2, ARPC5L, SPG7, RFWD3, LARGE2, ZFAND6, RANGAP1, CDC42SE2, ATP2C1, EIF4EBP3, TIMM44, ZNF33B, LARP4B, FAM161A, LAMTOR5, SVOPL, PHYHIP,
KIDINS220, ANKRD30B, ZNF839, TBXA2R, SPPL2B, INSC, COG3, ELN, CDON, DUSP12, SP1, RNPC3, SLC16A6, SNAPC3, TOR4A, NCOA7, KSR2, TIPARP, ZFAND5, CEP104, MMUT, GCDH, RWDD4, PIK3R6, CCDC88C,
DNAJB12, SLC25A29, CD59, VCF2, NT5E, ANKRD62, PRKCZ, CASP8, CAMK1D, METTL16, MYMK, TAF13, PACC1, MAF1, SPC24, PIANP, REPIN1, PPM1G, RGS9, CYP46A1, GHITM, ST6GALNAC4, COA1, ABCA1, SLC39A11,
GEMIN4, RFXANK, GNB4, MGME1, MTHFD1L, MGAT4B, ZFYVE26, DGAT1, GSE1, SEMA4D, SAMTOR, KCNIP1, GALNT7, DPH1, CLEC2D, C19orf25, ZNF790, AKAP3, THAP5, MTCL1, BMPR2, MAP4K1, P2RY8, DPP3, SMAD6,
C2orf68, L2HGDH, ZBTB35, C4orf33, WIPI2, DPYSL2, NREP, CNIH2, CSK, ID2, CLEC12A, JRKL, ZC3H6, SF3B4, CMA1, ESPN, ACAP2, GNB5, WDR19, FASTKD3, SLC10A3, RNASE6, PALM2AKAP2, RAD9B, POLR1A,
PLCD4, GPN1, SREK1, DPH3, FASTK, BANK1, LMTK2, PCED1A, JUP, TDRKH, IGKV2-30, ST6GAL1, FSD2, DNAJC2, PRKACA, SLC17A5, ANP32E, ZMYND10, RABGEF1, CACNA2D4, IGLC1, RINL, CCDC159, ARHGAP4, OLR1,
PRPSAP1, ULK3, GPR141, TMCC2, IL9R, PCID2, CACNA1A, ORC3, ORMDL2, ZNF17, PTPN7, UBR2, ZDHHC9, PRDM11, NONO, FNDC3B, TOR1AIP1, SPX, SPRR4, EPC1, CROCC2, EML4, DBI, LHPP, MRPL55,
NDUFS4, CGGBP1, DOCK10, DTX4, DDX20, HMGCL, CD86, FTCD, ACOXL, APPL1, MBNL2, ACSBG1, ZNF394, SLC14A2, XYLT1, PCLAF, MED13, FBXO36, LCN6, ADPRM, DLGAP4, CSTF2T, CDC14A, MEGF9, CIMIP5,
TRAF7, DGKH, ARL5B, TGFBR2, TTC23, ASH2L, CGRRF1, PIBF1, SEC23IP, MROH8, COL2A1, IGKV2-28, PDK1, CFAP97, KIAA1614, LEMD2, UBE2V1, RPS3, SUFU, KIF7, ZNF704, TERF2IP, TADA3, CXXC5, DHDDS,
IFIT2, HSP90AA1, TRDV2, DDX3X, SLC4A2, PAIP2B, TRGV11, TBC1D10B, FERMT3, SENP7, HMBS, LAX1, PSD4, TXNDC5, MYH11, CISH, RSRP1, HMGXB3, OSBPL11, FZD1, COQ5, TRAPPC2L, ZNF644, GZMA, NRL,
BUB1, ABCB8, KLRF2, EFL1, RC3H1, IRF2BPL, RPL39L, PRKD2, LRRC8C, HMG20B, ADCY7, KIF2C, PPM1F, GREB1, TSPYL2, RPS13, MTRR, CDK5RAP3, AURKAIP1, PHF20L1, TCL1A, GPR137, GALNT1, USP3, SLC9A1,
PYCR3, CNDP2, PHF2, AAMP, LRFN2, ZNF599, KAT7, GATB, VCPKMT, ATP6V1E2, ORC4, PRR14, NLRP3, DDB1, ULBP2, NOL7, TOPBP1, ATF5, MMRN1, SLC25A36, DENND11, SIAH2, HNRNPH3, SNX24, TCP11L1,
ATP5F1C, OAS1, NCOA2, PTGER4, SCRT2, MAGED1, IL6ST, IGLV4-60, NAMPT, SCO1, GLDC, EFNB2, TAB1, ZNF420, SYK, VCL, FLVCR1, IRF9, KPNB1, HS3ST3B1, ATP5ME, ARPC4, NDUFS1, TRAPPC3, HECTD1,
TGFBR3, GEMIN8, ZSWIM6, VOPP1, GABARAPL2, UBE2I, TKFC, PUSL1, STK38, CDYL, IPCEF1, SKA2, SELPLG, RIMOC1, NUDC, H2AC14, BCL6, NPM1, ARMCX1, RAB3D, PSIP1, MYH10, EML6, EEF1D, GARNL3,
EBP, TAMALIN, MCM8, HSF2, CEBPG, ACO2, LTB4R, NUTM1, HR, UBE2M, LCN15, PTTG1IP, TMEM263, ANGEL2, KMO, TAOK3, FPR1, STAT1, PTPRE, HOXB1, RAB27A, MAD2L2, EIF2B3, CDK6, SLC25A28,
CLK4, PPP1R13B, CMIP, ZNF138, ZFYVE21, MB, B3GAT1, CSNK2B, DLEC1, ITPKC, LRRC27, CTNNA1, TMEM230, TSPAN17, ELAPOR1, TBC1D19, CCL4L1, STIP1, SUSD1, SIPA1L3, CTSS, ARF6, DNAI7, USP43, ZNF343,
KLK1, CYB561D1, TBC1D4, HEY1, ZNF19, ATG3, MSMO1, EEFSEC, ZNF788P, ALK, ATIC, DUSP10, TIMM23, UCN2, LGALS1, THOC6, OFD1, ZNF681, RNASEH2A, HNRNPA0, SEC24C, KATNAL2, ALDH3B2, TTC7B, ZSWIM4,
MLEC, LIMK1, MTOR, PIK3R2, GNL3, SERINC4, TUBA1A, PRP4K, PPFIA3, ENPP3, RAB6C, ZNF384, RAB18, CYTH3, TDP2, ING3, TMEM14B, HSPA1B, OTX1, DIPK1A, DEPDC4, RANBP1, CHRNB1, WDR7, MTFR1,
HSP90AB1, GUCY1B1, TANGO2, ARL4A, INTS1, CAPRIN2, MND1, IFT57, GTF2H3, ISG20L2, SELENOI, ATF7-NPFF, WNT10A, CCNDBP1, PIM1, ABHD10, SAR1A, SNTG2, CCNG2, CCSAP, FAIM2, ZCCHC2, PPP1R12B, RALGPS2, LUZP1,
TRMT6, KIAA2013, EEF1A1, TBC1D22A, NDUFAF1, ADCY4, SCLT1, FBXO46, SVIP, PFAS, TM7SF3, ZNF32, RASL12, CNOT3, ZNF705A, DUSP28, H2AZ2, RPS19BP1, NDUFAF3, DEPTOR, TMEM9, MYADM, RPL7, POMT2, SLC25A16,
PNPLA7, AUTS2, USP8, UCHL5, MELTF, ATRIP, NOAZFP, TXNRD2, PSMB1, PCGF5, SLC29A1, FCRLA, ZNHIT3, TIFAB, GDF11, GSAP, DPP8, WDR89, BOD1L1, SUN2, PFDN5, ADAM33, YWHAH, MECP2, PPFIBP1,
MDN1, TMEM229B, LY6G5C, AGBL5, INSR, R3HDM2, ANTXR2, FAM76A, TINAGL1, RNF103, SCARF1, SLC45A4, N4BP2L1, PSMD12, UNC119, LIG1, SORBS2, ZNF680, SEC23A, FAM89A, TMEM210, RPIA, SIX4, ERAP1, ATF7IP,
RIN3, WDR62, GGPS1, ZNF683, JPT1, MCM10, SOCS2, AMD1, SHISA5, PNKD, EPAS1, DAB2IP, EFCAB5, ZNF792, PAK4, TXNDC16, UPK1A, SLC39A3, ADTRP, ZNF106, UBE2D3, KLRG1, PVALEF, TMEM97, TNRC18,
ZNF256, IFITM1, BAZ2A, RTN4IP1, ITM2C, MALT1, ZNF674, RUVBL2, MDK, SSR3, RIMKLB, EFNA5, IGHV4-28, ZCWPW2, AHCY, PHF23, ATG2A, MIA2, FYB1, DGKD, DDX23, PRCD, RPL18A, PCSK7, ARL6IP5,
PPP1R15B, RGS9BP, COL5A1, RHEBL1, SIRPB1, ABRACL, PFN2, PITPNB, RSPH14, AANAT, DBNDD1, CDIPT, ACADM, CD8A, PRKAG1, PHACTR3, ESF1, MTA2, ACOT13, R3HDM1, SAYSD1, RGCC, AGRN, TUBA4A, PARP10,
SMC1A, IRF5, C19orf81, FBXW2, TRPT1, WIPF2, CRLF1, NXPE3, CCDC188, UBE2S, SNX8, RBL2, DCANP1, OSBPL10, CAB39, PAK2, GAA, CPNE2, FANCD2, CCDC137, RGS1, NBN, MBNL1, BDH1, TRAJ56,
INTS12, FCRL6, ZNF491, ADAM9, CALCB, TNIK, PUM1, DCPH1, GALNT2, DYNLRB1, FZD3, PIAS1, TRIM45, LNX1, ATG12, PLTP, ZNF66, DPEP1, ZNF675, KHNYN, RNF115, SARDH, TMEM167B, CORO6, TBC1D2B,
ADA2, CDC50B, ABCB9, VPS29, FAM117A, PTGES2, ANLN, IP6K1, NEDD4, TDP1, SEL1L2, HIGD2B, TTLL4, RBKS, C1QA, AIDA, GALNT6, NPAS1, MBIP, SOCS1, POC5, SLC2A14, CNOT2, GSTO2, FAXDC2,
RAG2, ARHGEF16, ASB18, WDTC1, TATDN2, PC, JARID2, ZC3HAV1, AP4B1, LRRFIP1, DOLK, ZSCAN18, ZNF321P, GID8, TUNAR, SLC20A2, PMVK, GPBP1, C19orf48P, MYLK, NDUFB2, JAML, RSU1, NTMT1, YIPF2,
TNK2, DKFZp434P228, MAPK1, ATP7B, TMC8, GLT1D1, NLRX1, CNOT11, LTBP4, ZNF625, ABT1, HCCS, SH2D5, CDK4, ATR, SLC2A8, NEURL2, IFT74, PHF7
